# deadenylation-independent decapping of nuclear-transcribed mRNA

Organism: Schizosaccharomyces pombe
Source: Gene Ontology annotations
Aspect: biological process
Evidence codes: IBA biological aspect of ancestor; IEA electronic annotation

Cleavage of the 5'-cap of a nuclear-transcribed mRNA that is independent of poly(A) tail shortening.

Genes annotated directly (3):
- mot2 (CCR4-Not complex subunit Mot2): involved in, IBA
- pdc1 (protein pdc1): involved in, IEA; IBA
- edc3 (mRNA-decapping enhancer Edc3): involved in, IEA; IBA

Further genes annotated to more specific terms (1):
cid1

Identifier: GO:0031087
Synonyms: deadenylylation-independent decapping
Parent terms: is a mRNA methylguanosine-cap decapping; part of nuclear-transcribed mRNA catabolic process, deadenylation-independent decay
Child terms with annotated genes: polyuridylation-dependent decapping of nuclear-transcribed mRNA (1)
